otic cartilage
Mus musculus, Alliance of Genome Resources curated wild-type expression

Identifier: EMAPA:18803
Parent terms: is a sensory organ cartilage; part of inner ear
Aspect: anatomical structure

Genes expressed here (9):
- Gli3 (GLI-Kruppel family member GLI3): (TS24, RNA in situ) PMID:9256352
- Col2a1 (collagen, type II, alpha 1): (TS26, RNA in situ) PMID:8405667; (TS26, RNA in situ) PMID:8204907; 1 more
- Sts (steroid sulfatase): (TS24, RNA in situ) PMID:9348204
- Tgfb3 (transforming growth factor, beta 3): (TS24, RNA in situ) PMID:1707784
- Cytl1 (cytokine-like 1): (TS25, RNA in situ) PMID:15031101
- Nkx3-2 (NK3 homeobox 2): (TS24, RNA in situ) PMID:9256352
- Lum (lumican): (TS25, RNA in situ) PMID:15031101
- Tgfb2 (transforming growth factor, beta 2): (TS25, RNA in situ) PMID:15031101
- Zfp142 (zinc finger protein 142): (TS25, RNA in situ) PMID:15031101
